SNORD3C (Homo sapiens): relations recorded in curated interaction databases

SNORD3C interacts with ILF3 (BioGRID) [PMID 22751105]; TRIM25 (BioGRID) [PMID 29117863].